Organism: Homo sapiens
Source: DGIdb

Targets (6):
- APH1A (aph-1A gamma-secretase subunit): TdgClinicalTrial
- APH1B (aph-1B gamma-secretase subunit): TdgClinicalTrial
- NCSTN (nicastrin): TdgClinicalTrial
- PSEN1 (presenilin 1): TdgClinicalTrial
- PSEN2 (presenilin 2): TdgClinicalTrial
- PSENEN (presenilin enhancer, gamma-secretase subunit): TdgClinicalTrial

Compound: BMS-299897
